GO term: microtubule severing
Species: Xenopus laevis
Database: Gene Ontology annotations
Description: The process in which a microtubule is broken down into smaller segments. Severing enzymes remove dimers from the middle of the filament to create new ends, unlike depolymerizing kinesins that use ATP to uncap microtubules at their ends.
Identifier: GO:0051013
Parent terms: is a microtubule cytoskeleton organization
Aspect: biological process
Evidence codes: IEA electronic annotation; ISS sequence or structural similarity

Genes annotated directly (1):
- spast.S (spastin S homeolog): acts upstream of or within, ISS; IEA

Genes annotated directly: acts upstream of or within, IEA (9):
katna1.S, lzts2.S, katnal1.S, katnal2.L, katnb1.S, katnal1.L, lzts2.L, spast.L, katnb1.L
